Organism: Homo sapiens
Source: Harmonizome dataset DisGeNET Gene-Phenotype Associations
Set type: phenotype
Association: gene-phenotype associations curated from genetic association studies
Measurement: genetic association by data aggregation from genome-wide association and other genetic association studies

Genes (215):
STRN4, TBK1, MPZ, GLA, SLC25A1, PRPH, INSRR, HPS4, PON1, DNASE1L3, ABCG5, SLC6A4, PER2, NLN, IFIH1, ALDH7A1, GLT8D1, WAS, STS, LAMB3, CAPN3, PRRT2, MATR3, SGCA, LTBP2,
TRPM4, TAF15, IL15, NT5E, GAA, JAG1, LTBP3, ARX, SQSTM1, ENG, RBM45, DBH, PFN1, SCO2, FUS, LAMA1, DNAH7, CSF2RB, ANXA11, AVP, FKRP, SCNN1B, SFTPB, IRF5, BATF2,
F2, NPPB, CAV1, CSPP1, SPP1, FBP1, IL2, ERBB4, DAO, STX16, IL1B, MARS1, CHMP2B, PRKCSH, LEP, NOD2, GPT, ADO, PCSK9, ATRX, LGALS3, MYL2, WIPF1, C9orf72, BMPR2,
EGFR, PTPN11, ISCU, CFTR, IL6, CTSL, CCN2, TSC2, BTNL2, IRAK1, KCNJ6, BACE1, CHCHD10, MTHFR, UNC80, VAPB, IKZF1, MYBPC3, HBB, TARDBP, GBA1, DNAH11, HTR3B, ORC6, MCL1,
CAD, ERBB2, WFDC2, FIG4, ZIC3, GPHN, ALDH3A2, HLA-DRB1, EIF2AK4, BMP2, CXCL8, ARRB2, TNNC1, F8, SCNN1G, SMPD1, LGALS4, GSTP1, TET2, PANX1, CCNF, HLA-DQA1, LAMC2, ALB, C1QA,
NPPA, NALCN, CHRND, SCN5A, MIPEP, TGFB1, NEFH, POMC, ACR, EPHA4, LDLRAP1, TTN, UNC13A, EDN1, APOB, PPARGC1A, MECP2, JPH2, PON2, EGR2, CFAP410, ANG, TTR, VCP, MUC1,
CYSLTR1, MRPL3, ADRB2, PLXNA2, CRLF1, MGME1, CORO1A, WASF1, LAMA3, NKX2-5, CCR6, RPE, COL13A1, SCN4A, SLC29A1, ATXN2, GLE1, ACVRL1, PON3, CSF2RA, C1R, UBQLN2, CD59, CAT, GSTM1,
CASR, OPTN, FEV, ABCG8, APOE, SERPINA1, DCTN1, STAT4, TREM2, SCN1B, DSC2, CRP, HRAS, LDLR, VCL, GNAS, FGF23, GNAQ, HLA-B, NEK1, PNKD, ALAS2, FLNC, MYH7, F5,
DDX53, SCNN1A, TSC1, HNRNPA1, TBX4, TNF, MBL2, NR0B2, IL4R, PIGT, PACC1, TMEM94, PAH, SOD1, PMP22

Set: Dyspnea
Difficult or labored breathing. (Human Phenotype Ontology, HP_0002094)
Link: https://www.disgenet.org/browser/0/1/0/C0013404
